nucleoside triphosphate catabolic process
Xenopus tropicalis, Gene Ontology annotations

The chemical reactions and pathways resulting in the breakdown of a nucleoside triphosphate, a compound consisting of a nucleobase linked to a deoxyribose or ribose sugar esterified with triphosphate on the sugar.

Identifier: GO:0009143
Synonyms: nucleoside triphosphate breakdown; nucleoside triphosphate catabolism; nucleoside triphosphate degradation
Parent terms: is a catabolic process; is a nucleoside triphosphate metabolic process
Child terms with annotated genes: CTP catabolic process (1); UTP catabolic process (1)
Aspect: biological process
Evidence codes: IBA biological aspect of ancestor; IEA electronic annotation

Genes annotated directly (4):
- dctpp1 (dCTP pyrophosphatase 1): acts upstream of or within, IEA
- enpp1 (ectonucleotide pyrophosphatase/phosphodiesterase 1): involved in, IBA
- enpp3 (ectonucleotide pyrophosphatase/phosphodiesterase 3): involved in, IBA
- itpa (inosine triphosphatase): acts upstream of or within, IEA

Further genes annotated to more specific terms (1):
- entpd7 (ectonucleoside triphosphate diphosphohydrolase 7)
